microRNA set: GO0007292 female gamete generation
Species: Homo sapiens
Database: miEAA, miRWalk GO mature

microRNAs (33):
hsa-miR-100-5p, hsa-miR-101-3p, hsa-miR-101-5p, hsa-miR-106b-3p, hsa-miR-10b-5p, hsa-miR-1180-3p, hsa-miR-122-5p, hsa-miR-124-3p, hsa-miR-148b-3p, hsa-miR-155-5p, hsa-miR-16-5p, hsa-miR-17-3p, hsa-miR-181a-5p, hsa-miR-186-5p, hsa-miR-18a-5p, hsa-miR-192-5p, hsa-miR-193b-3p, hsa-miR-19b-3p, hsa-miR-215-5p, hsa-miR-221-3p, hsa-miR-222-3p, hsa-miR-302a-3p, hsa-miR-3144-3p, hsa-miR-320a-3p, hsa-miR-330-3p,
hsa-miR-335-5p, hsa-miR-374a-5p, hsa-miR-378a-3p, hsa-miR-421, hsa-miR-744-5p, hsa-miR-877-5p, hsa-miR-92a-3p, hsa-miR-99a-5p
